# GOBP_NEGATIVE_REGULATION_OF_INTERLEUKIN_2_PRODUCTION

Organism: Homo sapiens
Source: MSigDB 2026.2.Hs, GO biological process

negative regulation of interleukin-2 production

Members (23):
CD34, CR1, FOXP3, GBP1, GPR174, HAVCR2, HDAC7, HOMER2, HOMER3, KAT5, LAPTM5, LILRB4, MIR181C, NAV3, NR1H4, PRKACA, PRNP, PTPRC, TBX21, TNFAIP3, VSIG4, XCL1, ZFP36

Exact source: GO:0032703
